Organism: Sus scrofa
Source: miEAA, miRBase Chromosomes precursor

microRNAs (3):
- ssc-mir-376a
- ssc-mir-376c
- ssc-mir-381

microRNA set: Chromosome UScaf2115
